lysine N-methyltransferase activity (GO:0016278)
Danio rerio, FishEnrichr library GO Molecular Function 2018

Set type: genes annotated to a Gene Ontology molecular function

Genes (10):
cskmt, eef1akmt1, eef1akmt2, etfbkmt, mettl21a, setd3, setd4, setd6, smyd2a, smyd2b
